Organism: Drosophila melanogaster
Source: FlyBase phenotype annotations (phenotypic class, or the anatomical structure affected)

Genes whose perturbation gives this phenotype (1):
- Cip4 (Cdc42-interacting protein 4): Cip4<Δ32> PMID:30733382

Phenotype: adult midgut longitudinal muscle cell
Muscle cell of the longitudinal muscle of the adult midgut. The longitudinal fibers surround the circular muscle fibers.
Identifier: FBbt:00003536
Parent terms: is a adult longitudinal muscle cell; is a adult midgut muscle cell
